Organism: Mus musculus
Source: miEAA, GO Annotations indirect mature

microRNAs (18):
- mmu-miR-15a-5p
- mmu-miR-3074-5p
- mmu-miR-30e-5p
- mmu-miR-324-5p
- mmu-miR-329-3p
- mmu-miR-340-5p
- mmu-miR-362-3p
- mmu-miR-381-3p
- mmu-miR-466l-3p
- mmu-miR-466q
- mmu-miR-500-3p
- mmu-miR-501-3p
- mmu-miR-539-3p
- mmu-miR-574-5p
- mmu-miR-669f-3p
- mmu-miR-691
- mmu-miR-7b-5p
- mmu-miR-9-5p

microRNA set: mechanosensitive monoatomic ion channel activity (GO:0008381)
